Organism: Drosophila melanogaster
Source: FlyBase phenotype annotations (phenotypic class, or the anatomical structure affected)

Genes whose perturbation gives this phenotype (16):
- kn (knot): kn<KN3> (somatic clone) PMID:9383063; kn<KN2> (somatic clone) PMID:9383063; kn<KN4> (somatic clone) PMID:9383063; 1 more
- fu (fused): fu<1> PMID:9858670
- Cdk1 (Cyclin-dependent kinase 1): Cdk1<E1-24> PMID:9342048
- gro (groucho): gro<1> PMID:7588079; gro<E73> PMID:7588079; gro<E48> PMID:7588079
- hh (hedgehog): hh<αTub84B.PB> PMID:8145818; hh<hs.PI> PMID:7579523; hh<Mrt> PMID:8287482; 2 more
- cos (costa): cos<V1> PMID:7925288
- ci (cubitus interruptus): ci<W> PMID:8861096
- shn (schnurri): shn<2> (somatic clone) PMID:11071762
- Ubx (Ultrabithorax): Ubx<Cbx-Twt> PMID:1977655; Ubx<Cbx-3> PMID:1977655
- gbb (glass bottom boat): gbb<D20> (somatic clone) PMID:21086136
- Pka-C1 (Protein kinase, cAMP-dependent, catalytic subunit 1): Pka-C1<k08918> PMID:7854456; Pka-C1<B3> PMID:7867062; Pka-C1<C2> (somatic clone) PMID:7867063; 3 more
- ptc (patched): ptc<S2> (somatic clone) PMID:9383063; ptc<S2> (somatic clone) PMID:2081453; ptc<16> PMID:8306973; 3 more
- en (engrailed): en<αTub84B.PZ> PMID:7671794
- smo (smoothened): smo<1> PMID:9374402
- osa (osa): osa<616> (dorsal, somatic clone) PMID:9271118; osa<308> (dorsal, somatic clone) PMID:9271118
- Dll (Distal-less): Dll<17> (somatic clone) PMID:9303541

Phenotype: wing blade anterior compartment
Parts of the wing blade and margin which develop from the anterior compartment of the wing pouch.
Identifier: FBbt:00111562
Parent terms: is a wing anterior compartment; part of wing margin; part of wing blade
